Set: sequence-specific DNA binding (GO:0043565)
Species: Caenorhabditis elegans
Database: WormEnrichr library Coexpression Predicted GO Molecular Function 2018
Set type: genes predicted for the term from their co-expression with genes already linked to it

Genes (99):
- ptp-3 (Tyrosine-protein phosphatase Lar-like;protein-tyrosine-phosphatase)
- epc-1 (Enhancer of polycomb-like protein)
- epg-7 (Autophagy-related protein 11 C-terminal domain-containing protein)
- hbl-1 (C2H2-type domain-containing protein;Hunchback-like protein)
- unc-5 (Netrin receptor unc-5)
- ceh-27 (Homeobox domain-containing protein)
- osg-1 (Rho guanine nucleotide exchange factor osg-1)
- unc-30 (Homeobox domain-containing protein;Homeobox protein unc-30)
- let-526 (ARID domain-containing protein)
- magi-1 (Guanylate kinase;Membrane-associated guanylate kinase, WW and PDZ domain-containing protein 2;PDZ domain-containing protein)
- jmjd-3.1 (JmjC domain-containing protein;Lysine-specific demethylase jmjd-3.1)
- ebax-1 (SWIM-type domain-containing protein)
- dlg-1 (Disks large homolog 1)
- cpd-2 (Peptidase M14 domain-containing protein)
- ceh-31 (Homeobox protein ceh-31)
- myrf-2 (Myelin regulatory factor homolog 2, N-terminal)
- chd-3 (Chromodomain-helicase-DNA-binding protein 3 homolog)
- fox-1 (Sex determination protein fox-1)
- F47G4.4 (WD_REPEATS_REGION domain-containing protein)
- cwn-1 (Protein Wnt-1)
- hst-3.2 (Sulfotransferase domain-containing protein)
- wts-1 (Serine/threonine-protein kinase WARTS homolog)
- hmg-1.2 (High mobility group protein 1.2)
- snx-27 (Sorting nexin-27)
- pkn-1 (protein kinase C)
- rabr-1 (RAB family)
- F14B4.1 (EGF-like domain-containing protein)
- plr-1 (putative E3 ubiquitin-protein ligase plr-1)
- syd-9 (Zinc finger protein syd-9)
- C17H11.6 (RBR-type E3 ubiquitin transferase)
- ceh-36 (Homeobox protein ceh-36)
- sup-12 (RRM domain-containing protein)
- ceh-34 (Homeobox protein ceh-34)
- W05H12.2 (pseudo)
- ttx-1 (Homeobox protein ttx-1)
- cwn-2 (Protein Wnt-2)
- syd-2 (Liprin-alpha)
- atf-6 (Transcription factor atf-6 homolog)
- let-19 (Mediator of RNA polymerase II transcription subunit 13)
- ces-1 (C2H2-type domain-containing protein)
- dct-1 (NIP3 homolog)
- mec-8 (RRM domain-containing protein)
- ceh-22 (Homeobox domain-containing protein;Homeobox protein ceh-22)
- ttyh-1 (Protein tweety homolog 1)
- gldi-4 (ZZ-type domain-containing protein)
- mps-2 (MiRP K channel accessory Subunit)
- sfrp-1 (NTR domain-containing protein;Secreted frizzled-related protein 1;Secreted frizzled-related protein 5-like)
- unc-115 (Actin-binding lim zn-finger protein limatin involved in axon guidance)
- lsy-2 (Zinc finger protein lsy-2)
- ceh-20 (Homeobox protein ceh-20)
- zfp-1 (Zinc finger protein zfp-1)
- egl-30 (Guanine nucleotide-binding protein subunit alpha)
- dep-1 (Receptor-type tyrosine-protein phosphatase dep-1)
- ags-3 (Activator of G protein signaling;TPR_REGION domain-containing protein;Tetratricopeptide repeat protein 28)
- cfz-2 (Frizzled-2)
- pha-4 (Defective pharyngeal development protein 4)
- unc-3 (Transcription factor unc-3)
- mig-15 (Serine/threonine-protein kinase mig-15)
- Y67D8C.9 (Aminopeptidase)
- inx-3 (Innexin-3)
- dpy-27 (Chromosome condensation protein dpy-27)
- daf-3 (Smad protein daf-3)
- twf-2 (Twinfilin)
- sor-1 (Sop-2-related protein 1)
- dsh-1 (DiSHevelled related)
- nsy-4 (Clc-like protein)
- nsy-1 (Mitogen-activated protein kinase kinase kinase nsy-1;mitogen-activated protein kinase kinase kinase)
- dma-1 (LRRCT domain-containing protein)
- pros-1 (Homeobox protein prospero homolog 1)
- sym-2 (RNA-binding protein sym-2;RRM domain-containing protein)
- elt-6 (Transcription factor elt-6)
- marc-4 (RING-CH-type domain-containing protein)
- egl-46 (Transcription factor egl-46)
- rgs-1 (RGS domain-containing protein;Regulator of G-protein signaling rgs-1)
- unc-73 (CRAL-TRIO domain-containing protein;DH domain-containing protein;Rho guanine nucleotide exchange factor 26;Triple functional domain protein)
- ldb-1 (LIM domain-binding protein 1;LIM interaction domain-containing protein)
- aat-3 (Large neutral amino acids transporter small subunit 1)
- alr-1 (Homeobox ARX homolog alr-1)
- cbp-1 (Protein cbp-1)
- atf-2 (Transcription factor atf-2)
- cst-1 (Serine/threonine-protein kinase cst-1 37kDa subunit)
- lin-17 (Frizzled-4)
- madd-2 (E3 ubiquitin-protein ligase TRIM9)
- mig-10 (Abnormal cell migration protein 10)
- pat-9 (C2H2-type domain-containing protein;Zinc finger protein pat-9)
- rhgf-2 (DH domain-containing protein)
- nab-1 (Neurabin-1)
- scpl-3 (CTD small phosphatase-like protein 3;FCP1 homology domain-containing protein)
- peli-1 (Protein pellino)
- ceh-30 (Homeobox protein ceh-30)
- grdn-1 (Girdin homolog)
- syg-2 (Nephrin;Synaptogenesis protein syg-2)
- lgl-1 (Lethal giant larvae homologue 2 domain-containing protein)
- rga-2 (Rho GTPase-activating protein 20)
- unc-86 (Transcription factor unc-86)
- daf-19 (RFX-like transcription factor daf-19)
- cam-1 (Tyrosine-protein kinase receptor cam-1)
- nhr-25 (Nuclear hormone receptor family member nhr-25)
- eya-1 (Protein phosphatase eya-1)
